Disease: narcolepsy
Species: Rattus norvegicus
Database: Alliance of Genome Resources disease annotations
Description: A sleep disorder that involves an excessive urge to sleep at inappropriate times, such as while at work.
Identifier: DOID:8986
Synonyms: Gelineau's Syndrome; Gelineau's syndromes; Gelineau Syndrome; Narcoleptic Syndrome; Narcoleptic Syndromes; paroxysmal sleep
Parent terms: is a recurrent hypersomnia
Child terms with annotated genes: autosomal dominant cerebellar ataxia, deafness and narcolepsy (1)
Evidence codes: IEA electronic annotation

Associated genes (12):
- Cd40lg (CD40 ligand): marker via orthology, IEA based on CD40LG (Hsa)
- Hcrt (hypocretin neuropeptide precursor): marker via orthology, IEA based on HCRT (Hsa) | implicated via orthology, IEA based on HCRT (Hsa), Hcrt (Mmu)
- RT1-Ba (RT1 class II, locus Ba): implicated via orthology, IEA based on HLA-DQA1 (Hsa)
- RT1-Db1 (RT1 class II, locus Db1): implicated via orthology, IEA based on HLA-DRB1 (Hsa)
- Chkb (choline kinase beta): implicated via orthology, IEA based on CHKB (Hsa)
- RT1-B (RT1 class II, locus B): implicated via orthology, IEA based on HLA-DQB1 (Hsa)
- Atxn3 (ataxin 3): implicated via orthology, IEA based on ATXN3 (Hsa)
- RT1-Hb-ps1 (RT1 class II, locus Hb, pseudogene 1): implicated via orthology, IEA based on HLA-DPB1 (Hsa)
- RT1-Db2 (RT1 class II, locus Db2): implicated via orthology, IEA based on HLA-DRB1 (Hsa)
- Hcrtr2 (hypocretin receptor 2): implicated via orthology, IEA based on Hcrtr2 (Mmu)
- RT1-Bb (RT1 class II, locus Bb): implicated via orthology, IEA based on HLA-DQB1 (Hsa)
- Mog (myelin oligodendrocyte glycoprotein): implicated via orthology, IEA based on MOG (Hsa)

Further genes annotated to more specific terms (1):
Dnmt1
